Organism: Homo sapiens
Source: Enrichr library Jensen TISSUES (part 4 of 5)
Set type: genes or proteins expressed in a tissue or cell type
Resource: http://tissues.jensenlab.org/

Genes, continued:
ERCC5 FAM163A HLA-DRA MOB4 NEMP2 IFNAR2 DHAS1 TAS2R19 LOC152586 VPS26A TGM1 FAM234A PAQR6 CPA1 EXOC7 GPATCH2 AZI2 DEFA1 TBX1 AMD1 ANKRD18B FAM170B CYBRD1 ASIC4 SLMAP
CPEB3 NTSR2 METTL14 RPL3L LDHAL6A SARS1 RNF185 PARD6B TMEM106B USP15 PDZD8 CST7 CETN2 SLAIN1 CT47B1 CALCOCO2 SRP19 ISCA1 COX7A1 VPS33B NFKBID FXYD1 AAR2 TRPM8 TCEAL4
STARD3 SERPINE1 PRR29 SCARA5 BUD31 SLC24A4 RCAN3 KIF3B SLC60A1 TALDO1 CEACAM6 DOCK2 SOST IL17RE CXCR4 TSPAN6 MCM7 CRISP1 SEPTIN5 DENND5B TLDC2 FUOM LMAN1L VPS16 PEX1
ITGA7 HSPBAP1 SLC44A2 LMTK2 PLEKHO2 ILDR2 KCTD4 RUMY1 CTSC ACSS3 UBA3 CDH5 WWC1 H3BPU6 GLP2R TMUB2 CEP112 THBS4 SULT1A1 TMEM35A PABPC1L2B CASQ2 HSFY2 SLC17A3 AREG
SLC38A6 RAVER2 CST3 DRD1 PRKRA CCDC167 IFNA5 CDK2AP2 PCSK1N CRYBG2 CITED1 SLC6A11 ZBTB41 RUFY1 PTPRQ EMILIN3 TNKS2 NAALAD2 TMOD4 AKAP1 CCDC88A RAD51D ARHGEF37 KPNA5 SCN4B
WNT2 HABP4 GAL3ST1 POTEM CD99L2 CD48 SLC25A33 CCDC43 NAT9 CFL1 SLC25A26 TMEM132D TOMM70 RNF32 CYP27C1 ZNF621 MTFR1L GFI1 PRXL2B EPCAM VWA3B LRRC14 TNFRSF21 DDX59 EIF3G
VEGFA ACTA2 H2BC6 RUNDC3B NUP85 UBXN2B TMEM236 MTSS1 RMI1 NDUFA8 LRCH2 CTU1 CUL4B ARMC1 NANOS2 ZNF678 POSTN RASA4B NREP PDXK FOXN4 OR4M2 TLCD5 TMEM35B HACE1
TMEM119 HTR1A APBA1 SCN3A ISY1 LOC100506127 SF3A2 JMJD4 CEPT1 CD1A SPATA17 CHL1 LRTM3 LYRM4 BRD2 RNF175 PTK6 PSMG2 HIBCH CAST GNRH2 CCDC89 HPGDS POLL MTF2
PBX4 ITLN1 HAPSTR1 GUCY2F LPXN HECTD2 DISP3 EHD3 FAM167A-AS1 ZNF384 FAM91A1 TIGAR YDJC LDAH SLC38A7 POLM LXN ARAP3 A4D251 CTTN FRA10AC1 SH2B2 SNAP29 UBN1 ZNF530
TCN2 SGSM2 RDH8 MSANTD3 TRIM4 ARHGAP40 PABPC4 SRSF3 NUTM2B WFDC10A ZKSCAN2 PRAG1 RANBP3 PEX2 ZNF277 RLIM GRXCR2 STX5 RAB11FIP4 F2R DUSP22 CHORDC1 KCNJ16 BRINP1 CD33
RSBN1 HSD17B2 REG1B DNAAF5 PYGO2 ZC3H11A PRRG1 USP44 TDRD10 GOLGA7 JPH2 SLC25A23 IL2 LDHC TMEM51-AS2 ART3 STK4 ZNF566 FBP2 FAM86C1P ZNF221 MSMO1 ZNF576 GPR34 TGIF2LY
CTBP1 F2Z313 C11orf87 LINC03042 PIGX USP33 PLOD1 TMEM52 TSG101 PRKACG CCDC163 MAP6D1 H1-8 TRPM4 COL14A1 MMP15 PGAP2 ZNF391 SPATA7 MYL11 GTF2IRD2 ASCL3 CLEC9A PRKAA1 KRT32
FHDC1 CMAHP RERGL GMPPB MARS2 CPAMD8 MYT1 PNPLA3 TEKT2 SAP25 SOX2 CGB8 RBM43 CIMAP2 FNTA H2BW1 FHL1 PANK1 GPANK1 LEMD2 BLTP3B PLCH1 ANKRD7 THOP1 INTS6L
CPO FHL2 CACNG1 GLT8D1 HSPA12A FBRS RHBDL2 TMEM123 ISG20 ARHGAP17 PLEKHG6 AGR2 JMJD1C TCF7L1 NDST3 LINC01590 ATP6V1D SCN2B OR4D5 DCST1 PCMTD2 TBC1D26 RGS13 CLTCL1 PGAM2
MT-CO1 ATRX ID4 ACADSB CSDC2 HDLBP NPNT OTUD5 CLK1 CNKSR2 CXXC4 HLCS SHANK2 IL31RA GTF3C3 EPHX2 TMEM134 SLC25A2 CEP290 KIF17 PANX1 DOK4 AIFM1 SELL DMPK
CNOT11 ARIH2 CTF1 EREG RNPEPL1 MED4 NUDT13 HLA-DRB1 CD46 SPINT4 ATP13A2 GRID2IP KBTBD7 TRIOBP LMBRD1 DDX60 ENPP4 RALGAPB CPB2 MAIP1 Q6ZRK0 SLAMF8 POLR3H PLEKHG4B SNCB
MFGE8 CDC42EP3 TRIQK BRD10 RNF20 CIB2 EIF3L IRF5 DHRS7 FAM216A ATP4A CSPG4 HELB LINC02907 SNX33 SYNJ2BP PDGFRL GOLGA5 KCNJ10 CIART TAS2R3 MSANTD4 SEC24A SIRPG SPAG6
TERT NUDT7 CHRD TARBP1 CCL3 ARAF CPT1A B4DUG6 PAIP1 PRPF31 ARHGAP32 KIRREL3 GIPR POLR1B SPATA33 ADAMTS3 C5orf34 C18ORF21 TAFA2 DLX3 UBB ARMCX4 CFD LRG1 ELAC1
TLE1 MTFR1 CNOT12 KCNE3 PI15 SLC35H1 ACR MYL9 OR2J3 FBXW10B PABPC5 NMD3 MAGEB4 ADH4 CAPZB ZNHIT2 RNF11 KAT5 ACVR2B RWDD2B TMED5 UQCRC2 PPP2R2B ADAM19 PSAPL1
FIMP1 MOCS2 HAS1 GZMA KATNAL1 CCDC27 MEF2C ID3 LTB4R DNAJC19 SELENOT ANAPC2 PTGDS NKX2-3 RNF166 HHIPL2 PRAMEF22 PLXNA4 TRAP1 SEMA3D CHST15 CCT8L2 KBTBD11 PAPOLG NACAD
SCAF1 PRKAB2 RIPPLY2 ANK2 TJP1 TMEM59 ARHGAP22 PNLDC1 TMEM131 CPNE2 ABHD14A-ACY1 RPTN FAM204A PRPF4 MARVELD2 CABS1 LRRK2 BOLA2 PDLIM3 CCDC190 NDST1 SHBG ROCK1 RIPK4 OR5L2
RADIL FAM178B FBXL15 ARHGEF25 CCDC18 ETV7 ZCCHC13 REN ZNF708 IGFBP7 DDX39B RHEB NR2F1 BCAR3 NIP7 TTC16 ARL2BP UBL3 SLC16A7 PAX3 JOSD1 SSTR3 GKAP1 DAGLB RASAL3
TNNI3K MAP2K7 MDC1 POLRMT TIMM21 STX18 RTN4RL2 SLC35F3 CEP57L1 CERS4 FRG2C DRC7 DRC9 COL21A1 UXT ROPN1L BBS4 CCNDBP1 ELP5 TFB1M PARP4 FOXG1 ASCC3 ANKRD30BL TEX29
CHST3 CAB39 MIF SNAPC4 HOXA3 METTL26 MMAB ESCO1 EIF4B HIC2 MED15 MEN1 C10orf120 PHKB ZSCAN9 TFAP2D C12orf43 HPCAL4 SPACA4 USP29 CCDC68 NIPAL3 PSPC1 PLXNB3 ENPP3
CFAP184 EPS8L3 GPR137B FLYWCH2 PLK3 MKLN1 SOX13 LYSMD2 CADM3 SUZ12 ADCY7 HFM1 STIMATE-MUSTN1 MECP2 SPP1 OGT GNA13 ATG13 RTCB SLC6A9 RLN2 SECISBP2 ICOSLG CDCA4 NDUFAF6
GLB1 DENND10 ACSM5 LMBR1 SH2D4A CD3D GMEB2 PGBD2 ERLIN1 NPAP1 KCTD5 MTERF1 ZNF184 CACNA2D4 S100A1 ZNF879 KLHL38 CD2AP DDI2 FGF5 VGLL1 TCF3 GDF2 STOM RAPGEF2
SRGAP3 MMP3 BTAF1 FKBP11 PILRB CLDN18 NFKBIA OSBPL6 SNX10 BLTP1 ELOA2 RGS8 E9PJI5 SPRY1 DERL2 YP010 MAST2 NLK NRN1 HECW1 BMAL1 CRAMP1 SMIM29 ACOT2 EVA1A
SPOUT1 DACT1 TMEM138 LOC729974 SSX2IP CAMSAP2 HNRNPCL1 PFN1 FASN TMEM72 ABHD12 CYP4A11 MARCHF2 SPACA1 GOLGA1 LRTM2 GIN1 KIF26A KAT14 COPA MAP4K4 FAM13A ZNF236 SUSD5 UGT2B7
ENOX2 CNMD SPAG11B ABCD1 PARP9 CSRNP2 TP53I11 MTA2 NFYB RASGEF1C DENND5A RBM39 SYN3 PRPF3 SYCE1 AGPS RNASE3 OLFM1 UGGT2 LINC01465 PROSER3 TAF7L ITGB1BP2 GPI SLC23A2
EIF3H DGKI AFAP1L2 DIS3L C1orf105 VPS45 SLC14A2 EPHA8 PTK7 KPLCE TOM1L2 AKNA MDH2 COX6B1 OSCP1 USP16 PIK3R1 PHAX DDAH2 C11orf52 PHF23 OR2S2 KCNJ15 BRMS1 STK32B
ATP1B1 NIBAN2 ZNF280A CNOT6 WRNIP1 GGCT PPIL3 ACKR5 HENMT1 PHKG1 KCNS3 KCNMB4 CTSD PUDP KIFC1 GYPA SPATA31G1 E9PPY9 ATAD3A SLC2A3 DCBLD2 XPNPEP2 SLC12A6 MGARP GRIP1
PARD3B DCLK3 RABIF SYNCRIP SH3TC2 CRLS1 EBP FABP1 RBBP7 MBOAT2 ZNF527 RIOK1 PLEK2 MPHOSPH6 RELA RDM1 KRTAP9-7 EDARADD SGTA ZNF154 SKA1 EPS15L1 CHD2 DNAJC2 ARHGEF19
NECTIN2 CDC40 RBMY1E DNAJB5 ANKRD29 RHOC OBP2A ATF5 PRR15 SPPL2C RPS6KC1 PRDM4 SLFN12L DRC4 ENTREP1 SP5 EMID1 CEP350 UAP1 MMP24 RNF34 ZNF281 UMODL1-AS1 STRN CCDC12
DDX25 LDLRAD4 OSM TTYH2 ZNF750 SMYD5 GP2 TRPC6 USP17L20 SLX4 TUB SULF2 CRISPLD2 PLPP2 MAGEA4 CDK9 ADPRM TMEM59L CREB5 SEBOX SPRY3 CLDN11 STAT5B TMTC4 KRABD2
ACSM3 AZU1 URAD SEC16A KRT74 TTYH1 ANKHD1 RGL4 IGHMBP2 EXOSC4 ENAH MKRN1 EEIG1 PRR16 TMEM240 SIGLEC7 ZEB1 C1orf50 SPIN3 KLHDC7B FREY1 CRACD ACSM6 MUC19 TRIO
MTARC1 MCCC1 SERPINB10 ZMAT5 NKX2-8 RSRP1 ADRM1 SLC25A27 SIPA1L1 CALML4 KLHDC1 LAS1L RPTOR SLC25A16 RAB25 MANEA BAALC ZSCAN32 GSK3A BABAM2 DDX31 LONRF1 TAGLN2 MANBA ARID3B
LCN8 RBM23 RBL2 COLGALT1 SSX6P CCR2 HEXA ZNF343 EPX SLITRK5 KCNG4 OR10Z1 KAT6B TMEM120B EPAS1 ATM NPFF DENR TRAPPC10 REEP1 FMR1 MAP3K10 TVP23C COL6A5 HPRT1
KIAA0319L ELAVL4 SH3BP5L ZDHHC9 MAGEA2 PROSER1 IQCF3 ATF6 RBM45 MT2A PPM1G CD93 JUNB TMC2 TMEM221 IZUMO2 GTF2H1 MOB1B CT47A10 MIEF1 BSPH1 SLC9B1P1 GSTA3 SYT17 DIO3
CCSER1 RELL1 MIS12 THAP2 RNF215 SHMT1 SRGN TEFM PARP11 TMEM168 BTBD10 SDHD RASSF5 ZNF609 CCT4 TFRC ZFP3 ERH FAM32A TAB2 PM20D2 ZNF365 IFIT2 NENF IFITM2
ARMC10 S100A6 ABCA6 RPL39 OR10Q1 RNF151 SCRT1 NICN1 GRIA3 CDC50A NDUFS3 DCAF10 MLC1 MMP10 SLITRK4 PCLAF CFAP52 B3GALT2 ARSD RNF146 F2RL3 IQCE LINS1 ITIH3 CEP170
RBM12B TENT5A TM4SF19 MAT2A FYCO1 SKIC2 H2BC12 PF4 COBLL1 RPS14 DUSP9 PFDN4 OPRPN ARL6IP4 PLAAT2 ELAPOR1 ADH7 SAFB2 RTN1 CEP120 NRG1 TEX15 PPAT ALDH1A3 MAT2B
ZNF668 NDUFB7 LANCL3 SLC35B2 C11orf21 OR1M1 IFT88 STRADB SAMD9L SLC31A2 CCDC14 IFT57 PCYT2 GLOD4 BTBD3 SLC43A2 RFC2 TMED3 DENND1B RLN3 TMEM139 CCRL2 APOD PAFAH1B1 SOAT1
SLC2A10 FBXL3 KLHL21 R3HDM1 PPIA MRPS10 TRIP11 C15orf61 CLEC3B DLGAP5 IFT20 PPP4R1L PSMA2 RASAL1 RPRD2 CUL3 COL4A5 ARL2 USP17L10 HEYL KLB DCK PCBP3 ACTL10 ZNF747
KDM1A POLR1D MTTP NAPEPLD LIMS1 CCDC74B TMEM50B PYURF SAYSD1 BAD RNF111 HOXD9 BOD1 DNAH6 CRADD AGTPBP1 DMAP1 PPT1 TUBB2B CTSS ADGRL4 WDR19 GPR4 REP15 RIC8B
CBARP WDR4 TSLP PPRC1 NPIPA3 ALG14 LRRC1 OGG1 ZNF841 ANO8 SPATA6L CEBPZ DEPDC7 ZNF444 LIMS2 MAGIX SNRPD2 LIX1L STK32A IVNS1ABP NAA35 CPEB4 PNMT TCEAL3 CRB2
SMIM19 SEL1L ITPK1 TUBAL3 DCAF8 PLGLB1 MRPL9 ADPRHL1 CORO6 PITPNM3 MORN5 IL22RA2 HTR5A METTL1 ARGFX ASNS VAMP5 CDKN2AIP CCDC25 NOAZFP GPD2 PTPRZ1 CARD14 NTRK2 CCER1
ALG10B UNC45B TPH1 ICE2 SLC22A11 PCDHB13 AIM2 KRT77 HLA-A BLMH SRXN1 TTR ZNF483 ARFGEF3 PPP1R17 TMEM144 NACC1 BRAT1 NAA40 WNT7A OPHN1 SETD1A RABL2B AVPR1B ZNF22-AS1
NPC1L1 HCN2 ATP6AP1 FAM217B CLEC4E CEP135 AARS1 PDZD4 ZNF426 ZNF875 HLX CA1 RGS12 DKK3 ZNF772 CSRP1 SLC52A2 H1-7 SUGP2 HIVEP2 CCDC93 SAMD1 C19orf53 SMARCC2 USP11
SNRNP40 EIF2AK3 C3orf38 ST8SIA6 EEF1A2 TRIM41 SPRR1A ANKRD20A2P PAGE1 OOSP1 ASL LOC100132731 AGMO ISM1 SLC2A13 SLC4A11 D3DNK7 ZNF385D MYLIP RNF115 PRMT2 TXLNG RBBP9 CIITA TLE4
RPAP2 RPS4Y2 TLE6 PYCR2 PRR3 LYPLA2 DCTN2 PXYLP1 FTHL17 STX12 MYO1F PTRH2 RFNG UNC5C ATP5F1C HARS1 ELK4 MAK RFX2 MAGEA1 DEFB119 RBM25 OPA3 SNX8 TNPO3
U2SURP PQBP1 HCRT TTC3 YBX2 MTMR12 SSH1 FLT3 NRBP1 ZNF268 CDH13 PSORS1C1 PRRT1 BMI1 COG2 ZNF763 COA3 TBC1D3F CFAP299 SNX32 PTCD1 CALHM6 TMEM169 DYNC2I2 MAT1A
ZNF620 HS6ST3 AMELX ARL8A ERCC1 OR6K3 GTF3C6 RPS15A CDK19 IRGQ BCKDK RBCK1 FAF1 IGFL4 LONP2 HSD17B3 FTMT STAT2 DNAJC16 LIF GRAMD4 PNMA8B HDGFL3 MED7 OTOGL
TBC1D10B B8ZZY5 ZDHHC11B TRMT61B TMEM102 MYO5C STUB1 S100A9 AURKAIP1 PRR13 ZNF536 CD82 MRPL3 KDM6B CAMK2A CABIN1 GET3 ART5 EXT1 ARFGAP3 PHLPP2 NAV3 BIK LHX6 WDR1
SYT8 KRT81 RAB23 MBD3L1 CAPN5 HMGCS1 IFT70B ZNF282 ATXN3L COMT HNF4A WAS SMAD5 MAGEA12 TRMT112 FSAF1 OR3A3 SULT1E1 NUP98 FBXL12 KIF1C GPATCH3 VSIG2 GAB3 IKBIP
ZNF777 STX17 KSR2 GPR50 SAMD11 CXCL14 CTDNEP1 ARHGAP4 CCDC6 SAP30 EDDM3A CNTNAP1 MSANTD3-TMEFF1 TMEM187 PTGR3 MAP3K5 RIC3 SUPT20H CAMK2G APC LRFN2 ALOX15 ACKR3 RHBDF2 MMP25
CAMTA1 DHPS MTMR11 NELFCD GRP MFSD6 UBE2K SCRG1 RGPD8 DPH2 MBOAT1 FAABTP ARHGDIG BCL7B TPST1 STX4 TNC HMX2 ANO5 CD81 MPV17L C15orf62 MLLT10 HLF ARRDC1
STMN1 ZNF28 HAL P2RY1 RNF181 UBE2B TAF12 C10orf53 HMGN1 KIF7 PMFBP1 METTL24 STUM CYFIP1 CXCR5 ZBTB24 MMRN1 CACNA1D ATP13A4 SOX5 SACK1C ZSCAN10 BMP8B ZNF674 STEAP4
AKAP7 HIPK4 SUN2 KIAA1755 SPANXA2 MRPS31 SPRR4 SLC34A1 CES4A ZNF789 HSPA9 YPEL1 CEBPE PRLR SUOX SLC39A3 LDB3 ARRDC5 NFKBIZ TLR6 CNGB3 IGSF6 PP2D1 LRRC52 DLEU2L
NME5 PKIB BRSK2 NECTIN3 MICU2 KCNF1 GRN PDE3B NAGA RIMKLB COL16A1 LRRC25 B8ZZS3 POLB SWT1 PTPN12 CLDN9 ASB15 CYP2D6 WNK4 RABGAP1L CLEC3A PDZD11 RAX2 CRTAP
ITPR3 DPM2 IFNA14 KRTAP5-4 TERB1 TCF20 RNF10 HCK CREBZF S100Z SLC66A1 MACC1 SDR39U1 ARFGEF2 HECTD1 SPATA6 AP1B1 ADAM33 UBA2 PMAIP1 IL27RA PATE1 SLC31A1 EML6 NLRP2
PNPLA6 TMEM143 SLU7 ATAD2 STX2 MTUS1 GPRIN2 SERINC2 HCFC1R1 PDE8A CD2 ZBED4 LTC4S SMIM23 ACADM ICOS RCE1 GATAD1 ASMT ZNF773 GRAP OPN5 XPO7 CLPSL1 RXFP2
HYOU1 HERPUD1 SLC1A3 CYP2R1 GABRQ SYCP1 CCDC150 PLEKHG4 TTPAL ARL6IP5 CCNJL GAS2L1 SLC25A29 ZNF280B GPHRB BEND2 ZDHHC1 GAGE13 OXSR1 PLAAT4 H1-3 RFX8 ASB3 FIBCD1 NMS
EDEM2 NOTCH3 SPTB PRAM1 LAG3 ROPN1 PDE1C ADH1B SELENOH PRPF39 GPR3 PRAME OXCT1 ATP1A1-AS1 INHBE IL6R PLCE1 SOX4 ZNF506 PTP4A1 NIPAL2 LCMT1 SNRPN MYO15B RSPH4A
TSPAN19 E7EQU4 NR5A1 OR7C2 TCEA2 HAAO PDE8B MASP1 PNKP SULT1A2 MCL1 COL27A1 ADAM9 FAM20B TRO MOB3A TLCD3B PLIN3 PMF1 THRA NMU NQO2 AKAP8L BPTF RAB36
AL137798 SLC71A1 TBX19 UBE2M KLF12 NFKBIB RBM24 INSYN2B CRCP GEN1 DCTN4 WDR47 THSD1 TWSG1 CTSG NINL SLC4A1AP IKZF5 ENPP5 PEDS1 MRPL15 JUN CRB3 MKS1 SKP1
GPC6 PLA2G10 DHX29 GORAB MCHR1 CDK6 TSPAN15 MYF5 RPL7 ZNF32 ASMTL CASP7 STX10 BTBD18 BPI UBAC2 ZNF805 CEP72 C2orf76 BMP1 CHD5 COMMD1 SNRPE C1QTNF3 KISS1
ZNF579 EPHB2 MZB1 HLA-DQA2 FST DDX51 S1PR3 SORBS1 TNNI1 FPR2 MARK1 ZNF491 SLC43A1 TP53INP1 DDX41 SVOP HRC CSPG5 GPA33 RGPD5 TNXB SERPINA3 KCNK16 CCR10 TDRD9
GSTT1 NAA11 NXPE4 HMGXB3 STAC ZNF71 NHSL3 CLASRP DUT DHODH MOGAT1 ALDH7A1 PRNP RPH3A ZFTRAF1 HSD3B2 SERBP1 OR1S2 ADCK2 RNF217 SMIM2 VANGL1 PGK1 PRCP DMXL2
CMPK2 KCNQ5 H3-3A C14orf132 PALS2 NF1 PGM2L1 CACNG4 FAM153CP CYP2C8 WNT8A IFT54 GOT1L1 C1orf56 E2F6 LRRC47 THOC1 H4C12 RFC1 IDO1 CHRNB3 MSTN SORT1 SPO11 DHX37
ZKSCAN4 RSPH10B ZNF284 C20orf202 CPSF4L SLCO3A1 IFT43 HERPUD2 MMP8 WFDC9 RAB41 FAM120A2P UXS1 CFHR4 SOCS7 RITA1 DPM1 RERG CCDC85A PGBD5 SSH2 VPS37D CST9 NABP2 MRPL54
FARS2 ELANE RBM42 SMIM15 IK TIMM13 BATF KCNA6 GLRA1 ISYNA1 ITGA10 OR4Q3 BEST1 NPRL3 PTCHD1 SCGB2A1 CALN1 EFNB2 ADAM2 GRAPL KRABD3 DIAPH1 SLC37A2 COMMD9 MMP28
GNG5B AGAP9 CLEC1A GLUD1 SHISA8 OR51B5 OLAH DCP2 HID1 ABCB5 RELN SCG5 NDUFAF1 CDC37L1 OXNAD1 SRP68 TSHZ3 IRF8 TGFB1 PAXX CRYBG1 MIR1-1HG GNA12 MXRA7 CADM1
YTHDF1 WDR41 SUPT16H TPM3 THAP3 ASAH1 GOLGA8Q ALAS2 IL12RB2 DDI1 LMO4 CENPT C4A HVCN1 PEX5 PCYOX1 TAGLN3 CPNE1 LACTB2 ZNF98 SULT1A4 VAMP1 CD274 GJA8 SLCO5A1
PRR23A KALRN SKA2 ASB7 GINM1 TCN1 ZP4 VILL ITGB1BP1 NHSL1 WDR45 SLC16A9 MVD LZTR1 E7ENT1 MTF1 MLIP GNAS HOXB4 NAA30 SYNC DDX6 ITPRIPL1 RINL LBP
NELFB SLC26A1 AGRN HMMR IGFBP3 RAB26 TMX2 UBTF WDR18 PGA4 PDP2 FAM78B RNF126 SHB PRAMEF19 SDHAF3 SCUBE3 PTPRA WIPI1 SUPT4H1 DPF3 PTGR2 CRHR2 RGS14 NRIP1
ZNF552 LOC100131514 ZNF705A CRYL1 GDPD2 BTF3 MGRN1 SLURP1 CAPN8 CDK3 METTL2B POP7 TEX2 SNX31 TBPL1 HLA-F MNX1 IZUMO4 PPIC DIMT1 NXNL1 HKDC1 KIF12 ERP27 OR52D1
PHTF1 KBTBD8 CFI LINC02871 LRRC40 AMBRA1 KRT79 PEX5L GZMM TMPPE YIPF4 DEXI PIK3CD-AS1 WDCP TPRG1 RPS27A SLC30A4 MFNG LGALS9B MTFP1 HAUS1 CIMAP1A TTC27 ILF3 PARVG
OASL DMTF1 GPX2 SRA1 Q1AN28 TTLL2 RNF38 CACNB4 NCKAP1 LGALS8 STXBP6 PRSS53 RASSF8 TGFA CASQ1 CYP4V2 LGALS3BP CSTF3 LOC100653515 GTF2F1 FBXO7 PSEN1 RPL26 TUBA3C CDH6
PRRG4 MYPN SIAH2 TTC5 FBXO9 AP4B1 MPV17L2 SHKBP1 TACC1 TNFRSF10A DBN1 EPHA5 QRICH2 TRIM23 IQCF2 CDC14B RIBC2 MAB21L4 HSPB1 NRARP MTG2 TMEM106A GALNT18 NDUFA1 LOC100130348
CABYR WNK3 FANCC RTN2 NR4A3 HJURP PARVA NUP93 D6REZ9 NLGN4X PKP1 ENDOD1 GNRHR2 UNC79 JUND STIL UBXN7 DUS2 SULT1A3 PELI1 TSSK3 DMRT3 D2HGDH FRG2 VHL
MIER3 GRID1 ZNF90 AARS2 GCFC2 MAVS TMEM45B KCNIP4 GDF15 SNRNP25 TARS2 TMEM205 SLC22A5 C18orf63 KCNS2 CNTROB GBP6 SETX RGPD2 POLR3C CALML6 GAGE12E PTGS1 CPSF4 TEX56P
MED14 HTR3C PHLPP1 WNT9B GNAT3 NEU4 VEGFC RUVBL2 SEPTIN1 CAPN15 IGFBPL1 SPATA25 ADGRG5 KDM4E CCL2 MBNL3 GRAMD2B GFRA1 BRINP2 PALM3 RABGGTA HOXB9 DNAJA1 C8B CLUH
C8orf48 G5E958 PTBP1 MAP7D1 PKP2 GRB7 BLZF1 NRXN2 ESCO2 HSP90AA1 MEP1A ALAD RSPRY1 HMGN4 COX7A2L UTP18 MAPK10 TEAD1 TOMM22 DDX17 POLR3E SERPINA6 METTL9 RNF145 IGFALS
CENPO GAPT POM121L2 NEU1 FAM27B GPR143 HCN3 TYW2 ZNF100 APH1A PIGH AGMAT TSPAN13 CCN4 NLRP12 THOC2 TMBIM6 MAPDA LSMEM1 PPP6R2 ABCC4 MIS18A FHIP1B CTXN2 RBM38
OR51J1 SIRPA POFUT4 EHMT2 SEC13 MR1 RNF43 POLR1A LRRC36 TICAM2 NAT14 MSN RNF113B GTPBP8 RGL2 CIMAP1D CSMD1 CPNE4 VCAM1 PAGE4 TRAF3IP2 TRAPPC9 SLC45A4 CDX1 ERAP1
ARMC3 RIMBP2 CFAP74 TXLNA CC2D1B NPIPB15 PDGFC WDR73 HJV B4GALNT4 PWWP2A FSCB TRIM43 CD34 TEX12 PCNX2 RPS5 RRP7A AK4 SEMA6A KRT15 IGF2BP1 RCAN2 CTU2 RHOT1
ESPL1 HMBOX1 LIG3 AFF3 CELSR2 SYPL2 PER3 OR5T2 PTGER4 KCNT1 GP1BA FIG4 TST WAC IFT81 NAB1 USP31 NFATC4 GAK GDAP2 ANKRD23 ZGLP1 ZNF688 KLC1 ETAA1
ALOX5 A2ML1 FPGS CLK3 POP1 PDS5B SEPTIN10 KLHL27 PTGES2 CRACR2A IL11RA GEM OR4C5 LYPLAL1 RILPL2 ESX1 DNAAF4 PDRG1 ATP5F1B OS9 ADCK1 ZNF217 CTNND2 UBQLN3 URB1
KIAA0513 BBOF1 GRIA1 SBF1 ZNF24 BCDIN3D KPNA4 SPPL2A LHFPL1 CES1 DNAAF1 SNRNP35 ARAP2 ZNF595 STK33 VIPAS39 RTN4RL1 RBM20 PAK1 SLC12A1 LNP1 CRYGC MSRA TMEM209 DEFB123
ANKRD44 DNAH3 QPCTL SLC29A1 CFAP206 GADD45B LGI2 P4HA3 APEX2 APOA4 STRN4 ZBTB40 NCOR1 EIF2AK2 PPARGC1B CCDC137 MTRFR ATG7 CTSL COX17 HLTF NUPR1 KCNA2 WDR25 CASP6
MS4A4A EIF3I PITPNB IGSF23 ZNF627 TPT1 DNAJC1 RANBP17 PLEKHA2 PGM5 SLC27A2 KLHL14 RAD9B FOXD4L1 LRCH1 MOSPD1 PYHIN1 TIGD1L2 SLC24A2 PF4V1 TTLL8 RAB8A OR8D2 MTDH SACM1L
AP3S1 PLPP1 PML NPAT H2BC7 ASIC3 CNN1 ASTE1 HIGD2A PIK3IP1 EDAR GPR135 KRT86 SOX8 TAF13 MNMIP1 SRSF10 IPO11 ETFRF1 AMN1 POMGNT2 SPATA2L RAB4BP SENP1 RAB11FIP5
ITSN2 AGO2 RALGDS TCTN2 DCAF12 SLC25A1 B3GNT9 CLSPN KIN GAREM2 C10orf67 GABRD LACC1 GCG RAB43 TMED4 PAH HRAS MOAP1 OSBPL8 LUC7L PDHA2 MPZL3 ADRB2 ADPRH
DHRS9 GAN KCTD20 SMC2 RUVBL1 TSBP1 TRAM1 PRICKLE4 ZNF781 SOAT2 METTL13 TTC38 FOXB1 MPV17 GCNT4 ZNF689 GPX1 EMX2 ZNF487 MAPK7 PPP1CA RWDD4 PIM2 ABTB3 RHOU
RANBP3L GTF3C5 MYO9B PRG4 CHD8 CNPY1 C22orf39 DCBLD1 BTBD7 CTNNBL1 DRC8 LRRC37A3 MNDA IGF2BP2-AS1 PLSCR2 ACADS FCGR2B CCDC85B WARS2 MAP2K6 HLA-DPA1 CDC34 SPIRE2 TDO2 GGT2P
BEX2 NKPD1 VPS51 MED9 CPTP MAMSTR RREB1 IL23R SPTBN5 DGCR6 SEPTIN2 ARF3 PLAAT1 HRCT1 PLEKHB2 RAN MAP3K1 VIT SIVA1 TMEM151A BARD1 ARIH1 SRL NSMCE2 STX16
FAM133B PYGB XAGE3 PLEKHG5 ME1 PIERCE1 IFI27L1 CFLAR ENTPD5 CYB561D2 CTAGE1 NIPSNAP1 GSTK1 CRELD1 CCDC9 AUH FEM1C HS3ST3A1 PRR12 CBX3 EIF3C PAWR AP2A1 SMIM8 TENM3
KIR3DX1 DNAJB8 MAP4 ADAM29 FOXO4 SRPRA DUXB RPS2 TTC21A UBR1 SOD3 RAMP2 PRR4 MYOD1 ABCC12 RIMBP3 TOX4 PIH1D1 CHRNA10 CLUL1 C1orf53 EPHA10 KRT16 DSCAML1 PPARGC1A
PODXL RBM46 SEMA3G STARD3NL TPTE2 SLC26A2 HMGCR DHX16 SERP1 FAM149A GPR52 GHSR ATAD1 ZKSCAN8 TNNC1 KIF18B MKNK1 SETD5 PDHB TAP2 WFDC6 PCDHB4 NSUN3 COPS9 SGSH
VDAC3 GNB5 CBX7 ALKBH7 MBP AGPAT3 RARRES2 KIF22 VIL1 ADAMTS2 COL4A6 RAD51AP1 LMF2 HPGD CKAP2L ARL10 ZNF827 PLEKHA5 NOP56 FAM216B MYH13 SLITRK6 PRRC2B POT1 SNX5
H2BC13 ACO2 SETD2 PLA2R1 GLTP RNF122 FAM186A MCRS1 LOXHD1 ISG20L2 GARIN3 LIX1 CACNA1B SLC4A3 OR10S1 AFF2 MAP4K3 YI029 PAFAH2 TMEM268 ESS2 WDR62 CHURC1-FNTB WNT16 PTHLH
KCNC3 TYRO3 CARD9 ABHD12B TRAK1 PEG10 ULK3 SERPINB4 GRM3 TMEM223 ST6GAL1 SPATA46 QNG1 GALNT2 MAP4K2 SHISA7 PRM3 AKAP9 KCNIP3 FJX1 SPCS1 SH2D3A CCDC97 SSH3 RFPL3S
TMEM126B DUSP1 SIX4 RAI2 SIX6 LRRC41 ZMYND11 WDR26 GPATCH8 MRM1 ATG5 BTK RUNX1 TXNL4B KMT2D CHI3L1 HSP90AB1 SUDS3 CELF4 TMEM63A CUBN RNASEL ZNF852 RRP12 LTO1
GRK4 SARM1 EGFL8 CSTF2 CHST9 CHMP7 EMILIN1 GOLT1A SETD7 PRRX2 H2AC12 GPR63 THPO MRPS17 ELK3 ZNF441 GGA1 RDH11 HAPLN4 MISO1 POLQ PLPPR1 TUFM D6RHG8 EFCAB11
ASTN1 PIAS2 SPDYE2 POTEC PRDX1 GDF6 ALG8 ZBTB35 SYK C16orf78 RHOQ AMACR DIP2B MCM2 GCSAM RESF1 PRDM12 EXOG SERPIND1 MAB21L2 ORC1 LINC01545 DNAJB13 KLRB1 EOMES
ALS2CL FAM120A SRPK2 LTA4H H2AC15 APPL1 PDE4DIP TAGLN PLAGL2 CYLD CENPE RAD21 SLC51A CHRNE CAPRIN1 NECAB1 METRNL SYNGR1 ZNF600 ACAP2 CHAF1A EFCAB7 CCDC106 THSD4 BLOC1S5
CCDC178 PPA1 USP25 ZNF169 MAPK8 TLE5 GAS2 NEFH STT3A GP6 PCLO CHRNA1 DEPDC5 PSG11 FLAD1 IL17RC B4GALT6 RAB18 TAPBPL KIAA0586 HARS2 INHA MUTYH TIMM17B SLC6A8
KCNN4 GAS7 SLC35D1 TPD52 MFSD6L DSCR8 COG6 CNP DEFB130A COPZ1 GOLPH3 C21orf91 BEX1 CPN2 MRPL11 LRRC73 ANK1 DENND4A SMCO3 NEK10 KCNG2 EAF2 CATSPERZ PCCA USP18
PPP1R18 NDUFS7 ZFAND4 HIBADH BLCAP KCTD21 KNSTRN MAGEB1 OGDHL MRGPRF SEMA6B LGR6 GNMT RBP1 MYO19 GPBP1 ATP6V1B2 PFDN5 CFL2 LAMA2 SPANXN1 HNRNPF EGFL6 SULT4A1 SLC5A10
LGMN MUC4 NODAL BBS12 RNF144B PHLDA1 FAM180A IL37 HMGA2 LTBP1 CLCA4 FIP1L1 BHMT CMTM7 PRR35 SNX17 EP300 LMX1A MED12L PRKCH OR13D1 ZNF707 GKN2 KLHL23 ADAMTS19
TPD52L3 TDG PLAC8L1 OR13C3 TEPSIN GABRA4 SEC61G CYP2A7 KLHL2 SNORC LTB4R2 NDUFB8 GOLGA6L10 HOXB6 CEP97 IFT27 SF3B5 ERV3-1 CENPA RBL1 TRMT11 RPL23 NEK4 KLF10 MRPL45
SYNGR4 SORBS3 MTMR14 ABHD15 SRGAP2 FDPS MPG RHPN1 APBB1 GOSR2 KLHL18 PCCB MAP3K19 GAGE12G H2BC15 CCDC107 ST6GALNAC1 NAA10 NUFIP1 NEURL2 SMC4 MS4A10 HGSNAT GRHL3 SLC7A10
RMI2 REXO1L11P CYTH4 SLC9A4 GPR21 BICRAL FKBP14 PIMREG DHH CRY2 ZRSR2 CALM1 IL12A HIF1A CORO1C PTGDR2 PKDCC TMEM186 ZNF462 MYH3 H1-1 LGALS3 CNPY4 ZNF766 DBNDD1
PLOD2 C3orf52 PPM1D CDC7 PIK3C2A VPS13B CBLL2 GCC1 PLEKHN1 COL6A1 CEP89 ZNF512 TXNDC5 PEAK3 ANKRD40 F8A2 OR10X1 NR4A2 MGST2 DUS4L MVB12A UBE2Q2 HACD4 BCOR IRS4
NRSN2 PPIL2 PEBP1 CTPS2 KRT18 LINGO2 CELF1 NEDD9 STK39 HDGFL2 ADGRF4 CDC42EP1 CYP2E1 GSTM4 CCPG1 CBR3 FRAS1 GPHRA VSX2 SLC66A3 ZDHHC11 CAB39L CERS6 METAP1D KCNMB1
TTYH3 DRD5 COQ3 ZFC3H1 ADA2 CHRNA3 ADGRA1 EMC8 ARRB1 ADAMTS7 ARHGEF18 ZBTB18 FAM50A GTSE1 MTURN RNF25 MGP MS4A8 Q86VG7 TYK2 SP110 TMPRSS3 SEC11A TRIM49 B5MC12
TMEM74 SEMA4A BAHD1 CNN3 TASOR2 CSNK1A1 IRAG2 PRSS22 DDC OTUD6B MINAR1 TRMT10B OBI1 ASB12 SPSB3 TIGD1 RPS6KL1 CT45A6 ZNF517 MEX3B AP1M1 PLSCR5 TXNRD3 GRK2 OBP2B
CTNNB1 ARPP19 HGD ZWILCH HCST RNASE11 BRME1 ALDH16A1 USP2 ATP6V0E1 ANXA11 SGCE CCR6 OSGIN1 COX7B2 COP1 SNX24 LOC100128264 PCNX4 RNF168 SPTLC3 LIG4 BHLHE41 IBA57-DT MBD5
OLFML3 ZNF185 ZBTB49 IPPK STRBP GPR146 ZNF138 CCNG1 ITCH SLC37A3 QTGAL TPPP2 BDNF CATSPER3 ZBTB38 LGALS9 CCR1 UNC119 SLC6A1 ANKS6 MMEL1 NAP1L4 CACNA1S BCORL1 PRKCSH
CYB5R2 AK1 AGBL4 FAM229B SEC24B PHLDA3 CEP85 B1H0U8 ANKRD9 CD247 POMP TSPAN5 PANK4 EEA1 DAG1 CCL28 ABL2 NAV1 CATIP DENND2B NPAS3 FXN SERPINB8 SPMIP6 NDUFB1
DPY19L3 MARCHF1 DDX18 ERLIN2 LRRC70 TBC1D30 NUTM2F CTNNA3 GOLGA7B ADAMTSL1 RNF113A VIRMA NPY1R ALAS1 EPPIN KDSR ANKRD54 ZC3HAV1L IL23A NPAS4 KAZN SMARCE1 KRTCAP3 SH3BGRL COL25A1
SYT1 CERS1 MRPS2 RASGEF1B ZDHHC6 SLX9 ZBTB1 C14orf93 ANKZF1 DHX33 NYAP2 USP40 KIF14 HEPH ZNF599 HCAR2 TTBK2 HHATL FUZ TUFT1 ZNF785 C8orf82 NELFE RPS12 SLC22A14
JAG2 CCT7 TUBB6 LRRN3 FBXW5 VCPKMT MED6 XPNPEP1 UQCC6 CENPS-CORT C18orf54 P2RX1 GAGE2E LRATD1 ZNF594 TNFSF12 ERRFI1 ZPBP2 FOXD4L6 AEN ADM2 COTL1 LILRA1 CCL19 ZBTB5
SHCBP1 NACA SRSF6 QRSL1 ANOS1 TADA2B ZC3HAV1 MTHFR MRPL1 DCXR TOGARAM1 PGBDF KRT10-AS1 CELSR1 SCGB1D4 APLF NRF1 YBEY LBR CNR2 LRRC59 BORCS7 DNMT3B H4C3 RSBN1L
KIFC3 TBC1D19 BTG3 DNASE1L3 CCNE2 ARMC6 KDM4D MSH6 ZNF195 ANKAR PRSS16 MLF1 FREM1 RAP1GDS1 PXDNL TMEM145 SLC35C1 TMEM200A AGRP AXIN2 RGS10 C9orf43 COL4A1 DCAF1 KRT8
RNF112 WASHC5 ARHGAP11B CRABP2 AHNAK NAF1 UNC5CL IL3RA STAT6 VIM SERPINB9 OR2AK2 CAMK1 ZNF768 ZFP69 ZNF334 PRMT6 ACCSL IST1 RFPL1 CAVIN1 PDIA3 ABI1 SIM1 LMNTD2
USP42 LRRC28 CD320 PJA1 EGFL7 CNTN3 PTPRK HOXD10 LIME1 FKBP10 SYT10 SYNE3 RBM44 CLIC4 EIF4E2 INSYN1 CD47 CYREN C11orf42 TMEM14C TIMMDC1 TMEM270 SDF2L1 SNX15 ZNF445
CDC73 PCDH15 CLTRN RSU1 SPATA31D1 NFKBIE RBMXL1 SHE ESRP1 NPRL2 GPC1 GHITM LIMD1 GARIN5B NDUFS1 MOB3B SLC11A2 NKX1-1 RETREG2 DEPTOR TMEM98 FXYD5 DDX27 FAM222A MTMR9
EXPH5 DIPK1C SLC22A13 CD8B ITGB1 TSPAN7 SLC12A9 CCT5 HSFY1 TGFB1I1 FAM89A RALY OR2T10 PCBD2 SPTLC2 PKNOX2 FPR1 PPFIA1 ZNF682 PBXIP1 RIMS2 AASS OR1K1 H2BC26 ZFP64
NR3C2 NAE1 SLC16A6 DUSP3 VRK2 ALDH3A1 KIF4A LCP1 TSSK1B TNP2 VPS28 CLDN5 KCTD8 CD177 SENP5 H4C6 GBE1 PUSL1 SLC29A2 VAPA CDIPT MRPS7 NPM3 TIGD2 PHLDB3
TBC1D23 TSR1 RAB40B RAD51AP2 EFCAB14 CLCA2 RND3 ZNF287 LGALS7 XRRA1 EPHX1 OR51F2 ZFP82 PI4K2B CDC20B MSGN1 MECR IMMT ACOT13 F2Z2N1 PPP1CB PSMA1 DNAH7 DHTKD1 ZNF436
LRRC72 R3HCC1L CKLF PCP2 BLOC1S4 DYSF TBATA TSPYL4 CROCC POTEH SPACA3 PRG2 LHX4 PITPNM1 STAP2 KRTAP27-1 PGM3 IREB2 MMP26 EFNB1 PON3 NT5DC3 BORCS8-MEF2B ZNF880 SLC35B1
PDZRN3 SDR9C7 ADAMTS6 C1orf162 MTMR1 CHST7 EFNA5 KAAG1 TMEM80 CCL8 RPL21 AUNIP ZNF516 ZMPSTE24 SLC7A5 PAG1 CBR1 RXRB DTX4 ALOX12B RTL3 SAA2 RPS11 ZNF222 TMEM132A
RORA STK11IP GAA CAMKK1 WTIP C19orf18 CWF19L1 FRMPD3 ANAPC7 ZNF660 FBLN5 MINK1 HNRNPR CYP4F22 PLK2 BLACE NUMA1 GSC2 HSD17B1 EPB41L1 TGM7 PRR23B SHISAL2B CHCHD1 NPPC
CAPN9 BANF2 LINC01588 MAP3K20 LILRB3 SLC8A2 DGCR2 PHACTR4 CTNNA2 TRIM7 TRIM58 MYRIP C9orf50 DYM EYA2 HOXA11 C8orf58 SERPINB1 LRP5 MTOR PHOSPHO2 NEK7 NCF1 PRDM8 CMC4
TSPO TMEM63B UCP1 SHROOM1 NCR3 ZSCAN16 NUBP2 PAGR1 AJAP1 LRRC4B DNAAF9 HCN4 TBC1D2 ING1 KRTAP8-1 CACNA1A SYCP2 CDC26 CEMIP SCN4A ENG ILK TSNAX CLDN12 HIPK2
DLX1 TMEM231 AGTR2 UNC13B PLA1A ANXA2 PSMD6 MRAS UBE2H NTF4 FAM20A SLC68A1 SEZ6L LRIG2 STK40 KLHL40 ZNF48 FCGBP ABCC6 AKR1B10 SCPEP1 SLC46A1 MAN2B2 CIMIP6 ATG101
KATNBL1 METTL21A FAM135A ATP8B4 ANKLE2 ARL4D NSUN7 ASF1B PPP1R3D EFHB TSACC CCDC73 NKAIN4 NAXE CCDC186 EBPL TMEM248 MRPL19 PDLIM1 MICAL1 RAB39A KLF2 AMZ2 HAGHL USP49
SCLT1 AFTPH SIGMAR1 RPL36A MAGEB16 SLFNL1 CISD1 CCDC33 MEPCE VNN3P MRPL37 FOXR1 SAC3D1 PPTC7 TRAFD1 CDC42 NMUR1 SLC30A7 NPEPL1 TRRAP SGO1 ZNF333 ADRA2A WDR90 ESYT3
LAD1 LYPD3 SLC25A37 IRAK1 PKD2L1 VMA21 FOXP3 CDK17 PHGDH ZNF606 RPA4 FGF2 TP53TG3B TRMT1L FLRT1 DDO NRXN3 MYL3 RNMT MICALL2 SKOR1 HTR1F MINDY1 SARS2 PRELID3A

Gene set: Testis
